phosphatidylethanolamine metabolic process (GO:0046337)
Caenorhabditis elegans, WormEnrichr library Coexpression Predicted GO Biological Process 2018

Set type: genes predicted for the term from their co-expression with genes already linked to it

Genes (200):
aagr-1, aagr-2, aat-4, aat-6, abce-1, abhd-3.1, abhd-3.2, abt-4, acaa-2, acl-7, acly-1, acox-1.4, acs-1, ahcy-1, amt-1, apy-1, asg-2, asm-2, asp-2, asp-3, asp-4, asp-5, asp-6, B0303.11, bas-1,
bcat-1, bckd-1B, C01B10.3, C31H5.6, catp-7, cgt-2, cnnm-2, cnt-1, col-42, copb-1, coq-1, cpl-1, cpr-4, cpr-5, cpr-6, cpz-2, csq-1, ctsa-1.1, ctsa-3.1, cyp-33C7, cyp-33C9, cyp-34A5, cyp-34A8, cyp-35A2, D2030.2,
dach-1, dhcr-24, eat-6, ech-5, ech-7, eelo-2, elo-1, elo-2, elo-3, elo-6, epg-3, erm-1, F11F1.1, F26A3.4, F32H5.1, F35C8.5, F35F10.1, F56F10.1, fat-1, fat-2, fat-4, fat-5, fat-6, fce-1, fitm-2,
fshr-1, fum-1, gba-1, gba-4, gcp-2.1, glc-1, glna-1, gpd-3, gsy-1, gta-1, haao-1, haf-4, haf-9, hip-1, hpd-1, hxk-2, hyl-2, inx-16, K02F3.2, K07E3.4, K08D8.5, K12H4.7, kat-1, kcc-1, kel-8,
klf-1, kynu-1, ldp-1, let-754, lipl-5, ltah-1.2, manf-1, map-2, marc-6, mdh-1, men-1, mlc-2, nduv-2, nex-1, nhr-80, nhx-8, nrf-5, nstp-2, nuo-1, nuo-5, nxf-1, oatr-1, oct-1, osm-11, pck-2,
pcp-1, pept-3, pgm-1, pgp-11, pgp-3, pmt-1, pmt-2, pod-2, pph-5, prdh-1, prel-3, pxl-1, R02F2.8, R07E3.1, R08F11.1, R09F10.1, rack-1, rhr-1, rme-1, rpl-14, rpl-22, rpl-7, rpl-9, rps-20, rps-3,
rps-4, rps-5, rps-9, rpt-6, sid-2, slc-17.4, slc-17.5, slc-17.6, sma-10, sma-4, smf-3, smp-2, snf-3, spl-1, spl-3, spp-1, spp-5, sptl-1, srdh-1, strt-10, sulp-7, swt-1, T04A8.7, T22D1.3, T25B9.9,
tag-123, tars-1, tbc-14, timm-23, tmem-135, tpi-1, ubq-2, unc-27, upb-1, vha-6, wars-1, Y18D10A.23, Y32F6A.4, Y32F6A.5, Y40H7A.10, Y41D4A.4, Y47G6A.5, Y50D4B.4, Y51A2D.13, Y54G2A.18, Y70G10A.3, Y7A5A.1, zip-3, zipt-2.1, zipt-2.2
